Lecithin Acyltransferase Deficiency
Homo sapiens, Enrichr library DisGeNET

Set type: genes associated with a disease
Resource: https://www.disgenet.org

Genes (12):
APOA2, PLA2G7, ABCA1, GPR162, APOE, LMF1, APOB, APOA1, LCAT, RN7SL263P, LPAL2, ALB
